abnormal inner cell mass morphology
Mus musculus (genes given as human orthologs), Harmonizome dataset MPO Gene-Phenotype Associations

any structural anomaly of the cells of the blastocyst that develop into the body of the embryo and some extraembryonic tissues (Mammalian Phenotype Ontology, MP_0002718)

Link: http://www.informatics.jax.org/searches/Phat.cgi?id=MP:0002718
Set type: phenotype
Association: gene-phenotype associations from phenotyping studies of knockout mice
Measurement: association by various assays depending on phenotype

Genes (79):
NELFB, ATP6V0C, NBN, MAD2L1, SMARCA5, TADA3, BIRC5, PDCD2, H2AZ1, BRD4, COPS2, ZPR1, ZNF830, TAF8, CSNK2B, CTCF, NUSAP1, MNAT1, FEN1, COPS3, TAF10, DMBT1, POLR1B, PTPN11, UBE2I,
PPRC1, ARPC3, DAD1, HNF1B, FBXO5, CDC7, ITGB1, EMG1, THOC1, KLF5, POLD1, GNL3, MYBL2, SSRP1, SMARCC1, LIN9, MCM10, AURKA, CTNNB1, PPP4C, HEMK2, INCENP, NDEL1, RACGAP1, POU5F1,
BARD1, SSB, CHD8, EGFR, CDC25A, MBTPS1, NANOG, CNOT3, SALL4, ZNF24, SERPINB5, CTNNA1, ECT2, TGS1, CENPA, NDUFA13, AHCTF1, GMNN, AURKB, RAE1, PIKFYVE, MTOR, UBA3, MIS18A, BUB3,
POT1, FGFR2, TRRAP, COPS5
